Opioid receptor sigma 1 (OPRS1)
Therapeutic Target Database, successful target

Gene: SIGMAR1
Synonyms: hSigmaR1; Sigma1R; Sigma1-receptor; Sigma non-opioid intracellular receptor 1; Sigma 1-type opioid receptor; SRBP; SR31747-binding protein; SR31747 binding protein 1; SR-BP; SIG-1R; Opioid receptor, sigma 1, isoform 1; OPRS1 protein; Aging-associated gene 8 protein; AAG8
Class: GPCR rhodopsin
Function: Involved in the regulation of different receptors it plays a role in BDNF signaling and EGF signaling. Also regulates ion channels like the potassium channel and could modulate neurotransmitter release. Plays a role in calcium signaling through modulation together with ANK2 of the ITP3R-dependent calcium efflux at the endoplasmic reticulum. Plays a role in several other cell functions including proliferation, survival and death. Originally identified for its ability to bind various psychoactive drugs it is involved in learning processes, memory and mood alteration. Necessary for proper mitochondrial axonal transport in motor neurons, in particular the retrograde movement of mitochondria. Plays a role in protecting cells against oxidative stress-induced cell death via its interaction with RNF112. Functions in lipid transport from the endoplasmic reticulum and is involved in a wide array of cellular functions probably through regulation of the biogenesis of lipid microdomains at the plasma membrane.

Drugs by highest clinical status
Approved: Dextromethorphan (agonist); Dextromethorphan Polistirex (modulator)
Phase 3: ADX N05 (modulator); AVP-786 (modulator); CM-2395 (agonist)
Phase 2: Igmesine (agonist); OPC-14523 (modulator)
Phase 1: SA-5845 (binder); SSR-125329A (binder); ANAVEX 2-73 (agonist); SSR-125047 (binder); ANAVEX 3-71
Patented: Pyrazole derivative 86 (inhibitor); Aryl alkanolamine derivative 2 (antagonist); 1,2,4-triazole derivative 4 (inhibitor); Phenylpropylamine derivative 4 (ligand); Phenylpropylamine derivative 3 (ligand); Aryl alkanolamine derivative 1 (antagonist); Phenylpropylamine derivative 1 (ligand); Phenylpropylamine derivative 5 (ligand); Phenylpropylamine derivative 2 (ligand); 1,2,4-triazole derivative 3 (inhibitor); Piperidine derivative 4 (ligand); Benzamide derivative 9 (ligand); Benzamide derivative 10 (ligand); PMID30185082-Compound-57 (ligand); PMID28051882-Compound-XIV (ligand); Benzamide derivative 8 (ligand); Piperazine derivative 7 (ligand); Benzamide derivative 7 (ligand); PMID30185082-Compound-64 (ligand); Piperidine derivative 6 (ligand); Benzamide derivative 11 (ligand); Piperidine derivative 5 (ligand); Isoindoline derivative 5 (ligand); Isoindoline derivative 3 (ligand); Isoindoline derivative 4 (ligand); Isoindoline derivative 2 (ligand); Isoindoline derivative 1 (ligand)
Discontinued in Phase 3: BMS-181100 (modulator)
Discontinued in Phase 2: Panamesine (binder); KB-5492 (antagonist); OxycoDex (modulator)
Discontinued in Phase 1: Gevotroline (modulator); DUP-734 (modulator)
Preclinical: Cutamesine (agonist); ANAVEX 1-41 (agonist); ANAVEX 1007 (agonist)
Terminated: E-5842 (binder); PRE-084 (modulator); NE-100 (antagonist); MS-377 (antagonist); NPC-16377 (modulator); E-6276 (binder); NE-033 (modulator); Rimcazole (antagonist); SR-31742A (binder); AH-9700 (modulator); LU-29252 (modulator); CNS-1307 (modulator); FH-510 (modulator); HydrocoDex (modulator)
Investigative: MC-116 (agonist); (RS)-PPCC (agonist); Dimemorfan (agonist); BD-1047 (antagonist); CNS-1169 (modulator); C-10068 (agonist); [3H]pentazocine (agonist); MC-113 (agonist); (+)-SK&F10047 (agonist); CM-156 (antagonist); 2-(1H-indol-3-yl)-N,N-dimethylethanamine (inhibitor); 1,3-ditolylguanidine (agonist)
